Relations of Homo sapiens RXFP4 in curated interaction databases, through Pathway Commons

RXFP4 interacts with ACTR10 (IntAct/BioGRID) [PMID 28298427]; GAPDH (IntAct/BioGRID) [PMID 28298427]; GJA8 (IntAct/BioGRID) [PMID 32296183]; KNG1 (HPRD) [PMID 14530218]; MAGED1 (IntAct/BioGRID) [PMID 28298427]; QDPR (IntAct/BioGRID) [PMID 28298427]; RLN3 (IntAct/BioGRID/HPRD) [PMID 14522967, 24802387]; RMND1 (IntAct/BioGRID) [PMID 28514442, 33961781]; SC5D (IntAct/BioGRID) [PMID 28514442, 33961781]; TSPAN3 (IntAct/BioGRID) [PMID 28298427]; TTC4 (IntAct/BioGRID) [PMID 28298427]; TTI1 (IntAct/BioGRID) [PMID 28298427].